# Ndc80 kinetochore complex (NDC80C)

Organism: Drosophila melanogaster
Source: FlyBase gene groups

Members (3):
- Ndc80 (Ndc80)
- Nuf2 (Nuf2)
- Spc25 (Spc25)

Identifier: FBgg0001870
Parent terms: subgroup of Kmn protein network (KMN)
